# PID_DELTA_NP63_PATHWAY

Organism: Rattus norvegicus
Source: MSigDB C2, Enrichment Map gene sets
Note: members projected from human orthologs

Genes (40):
Ada, Adrm1, Atm, Axl, Bdkrb2, Brca2, Ccnb2, Cdkn2a, Col5a1, Dlx5, Dlx6, Gsk3b, Hbp1, Hells, Hes1, Igfbp3, Il1a, Itch, Itga3, Krt14, Mdm2, Mre11, Notch1, Nrg1, Perp,
Pou2f2, Ppp2r5a, Rab38, Rack1, Rrad, Runx1, Sec14l2, Sfn, Stxbp4, Tbxt, Tcf7l1, Top2a, Tp63, Vdr, Wwp1
